NCIH929
Homo sapiens, Harmonizome dataset CCLE Cell Line Gene Mutation Profiles

Human multiple myeloma cell line; established from the pleural effusion of a 62-year-old white woman with myeloma (IgAkappa) at relapse. (BRENDA Tissue and Enzyme Source Ontology, BTO_0002416)

Set type: cell line
Association: gene-cell line associations by mutation of gene in cell line
Measurement: gene mutation by hybrid capture sequencing

Genes (85):
- AAK1 (AP2 associated kinase 1)
- ABCA3 (ATP binding cassette subfamily A member 3)
- ABL2 (ABL proto-oncogene 2, non-receptor tyrosine kinase)
- ADAM28 (ADAM metallopeptidase domain 28)
- ADAM32 (ADAM metallopeptidase domain 32)
- AKAP12 (A-kinase anchoring protein 12)
- AKAP9 (A-kinase anchoring protein 9)
- ALPK2 (alpha kinase 2)
- ATM (ATM serine/threonine kinase)
- BIRC5 (baculoviral IAP repeat containing 5)
- BMP4 (bone morphogenetic protein 4)
- BRCA2 (BRCA2 DNA repair associated)
- CEP43 (centrosomal protein 43)
- CHD1 (chromodomain helicase DNA binding protein 1)
- CHD9 (chromodomain helicase DNA binding protein 9)
- CLTCL1 (clathrin heavy chain like 1)
- CNTN6 (contactin 6)
- CSMD3 (CUB and Sushi multiple domains 3)
- CSNK1G1 (casein kinase 1 gamma 1)
- CXCL12 (C-X-C motif chemokine ligand 12)
- DIP2C (DIP2 acetate--CoA ligase C (putative))
- DPYD (dihydropyrimidine dehydrogenase)
- DYRK1A (dual specificity tyrosine phosphorylation regulated kinase 1A)
- EDN1 (endothelin 1)
- ELF4 (E74 like ETS transcription factor 4)
- EPHA6 (EPH receptor A6)
- FGFR3 (fibroblast growth factor receptor 3)
- FIP1L1 (factor interacting with PAPOLA and CPSF1)
- FLI1 (Fli-1 proto-oncogene, ETS transcription factor)
- GRIA3 (glutamate ionotropic receptor AMPA type subunit 3)
- GUCY2C (guanylate cyclase 2C)
- HIF1A (hypoxia inducible factor 1 subunit alpha)
- HNF1A (HNF1 homeobox A)
- HSP90B1 (heat shock protein 90 beta family member 1)
- ILK (integrin linked kinase)
- IRS1 (insulin receptor substrate 1)
- ITGA5 (integrin subunit alpha 5)
- KDM5A (lysine demethylase 5A)
- KLK7 (kallikrein related peptidase 7)
- MAF (MAF bZIP transcription factor)
- MAML3 (mastermind like transcriptional coactivator 3)
- MAP2K6 (mitogen-activated protein kinase kinase 6)
- MAP3K1 (mitogen-activated protein kinase kinase kinase 1)
- MAP3K12 (mitogen-activated protein kinase kinase kinase 12)
- MAP4K3 (mitogen-activated protein kinase kinase kinase kinase 3)
- MAPK14 (mitogen-activated protein kinase 14)
- MAPKAPK3 (MAPK activated protein kinase 3)
- MAPKBP1 (mitogen-activated protein kinase binding protein 1)
- MECOM (MDS1 and EVI1 complex locus)
- MGA (MAX dimerization protein MGA)
- MLLT6 (MLLT6, PHD finger containing)
- MST1R (macrophage stimulating 1 receptor)
- NCAM1 (neural cell adhesion molecule 1)
- NEK3 (NIMA related kinase 3)
- NEK9 (NIMA related kinase 9)
- NLK (nemo like kinase)
- NPR1 (natriuretic peptide receptor 1)
- NPRL2 (NPR2 like, GATOR1 complex subunit)
- NR1H2 (nuclear receptor subfamily 1 group H member 2)
- NRAS (NRAS proto-oncogene, GTPase)
- PAX3 (paired box 3)
- PDGFRA (platelet derived growth factor receptor alpha)
- PLCG2 (phospholipase C gamma 2)
- POU2AF1 (POU class 2 homeobox associating factor 1)
- PPP3R1 (protein phosphatase 3 regulatory subunit B, alpha)
- PRKAA2 (protein kinase AMP-activated catalytic subunit alpha 2)
- PRKD1 (protein kinase D1)
- PRKD2 (protein kinase D2)
- PRKDC (protein kinase, DNA-activated, catalytic subunit)
- RECQL4 (RecQ like helicase 4)
- RIPK3 (receptor interacting serine/threonine kinase 3)
- ROS1 (ROS proto-oncogene 1, receptor tyrosine kinase)
- RPS6KA6 (ribosomal protein S6 kinase A6)
- SCYL1 (SCY1 like pseudokinase 1)
- SORL1 (sortilin related receptor 1)
- STAT5A (signal transducer and activator of transcription 5A)
- TLK1 (tousled like kinase 1)
- TMEM123 (transmembrane protein 123)
- TOPBP1 (DNA topoisomerase II binding protein 1)
- TP63 (tumor protein p63)
- TTN (titin)
- VEGFC (vascular endothelial growth factor C)
- WLS (Wnt ligand secretion mediator)
- XPC (XPC complex subunit, DNA damage recognition and repair factor)
- ZNF608 (zinc finger protein 608)
